Organism: Homo sapiens
Source: Harmonizome dataset HPO Gene-Disease Associations
Set type: phenotype
Association: gene-phenotype associations by mapping disease genes to disease phenotypes
Measurement: association by data aggregation

Genes (32):
- FMR1 (fragile X messenger ribonucleoprotein 1)
- IL17RD (interleukin 17 receptor D)
- FGFR1 (fibroblast growth factor receptor 1)
- TTR (transthyretin)
- HEXB (hexosaminidase subunit beta)
- NSMF (NMDA receptor synaptonuclear signaling and neuronal migration factor)
- CHD7 (chromodomain helicase DNA binding protein 7)
- GBE1 (1,4-alpha-glucan branching enzyme 1)
- KISS1R (KISS1 receptor)
- HESX1 (HESX homeobox 1)
- WDR11 (WD repeat domain 11)
- PROKR2 (prokineticin receptor 2)
- FGF8 (fibroblast growth factor 8)
- SEMA3A (semaphorin 3A)
- LMNB1 (lamin B1)
- HS6ST1 (heparan sulfate 6-O-sulfotransferase 1)
- DUSP6 (dual specificity phosphatase 6)
- FGF17 (fibroblast growth factor 17)
- ANOS1 (anosmin 1)
- AR (androgen receptor)
- SPRY4 (sprouty RTK signaling antagonist 4)
- GUCY1A1 (guanylate cyclase 1 soluble subunit alpha 1)
- NDP (norrin cystine knot growth factor NDP)
- HFE (homeostatic iron regulator)
- FLRT3 (fibronectin leucine rich transmembrane protein 3)
- HBB (hemoglobin subunit beta)
- SOX10 (SRY-box transcription factor 10)
- ABCD1 (ATP binding cassette subfamily D member 1)
- AIP (AHR interacting HSP90 co-chaperone)
- FEZF1 (FEZ family zinc finger 1)
- TACR3 (tachykinin receptor 3)
- PROK2 (prokineticin 2)

Gene set: erectile abnormalities
Link: http://compbio.charite.de/hpoweb/showterm?id=HP:0100639
